protein localization to cell surface (GO:0034394)
Rattus norvegicus, miEAA, GO Annotations indirect mature

microRNAs (4):
rno-miR-200a-3p, rno-miR-21-5p, rno-miR-503-5p, rno-miR-145-5p
